Organism: Bos taurus
Source: Gene Ontology annotations
Aspect: biological process
Evidence codes: IEA electronic annotation

Genes annotated directly (2):
- RBM15 (RNA binding motif protein 15): involved in, IEA
- ZFPM1 (zinc finger protein, FOG family member 1): involved in, IEA

Further genes annotated to more specific terms (94):
MEF2C, PPP3CA, PLA2G3, CD74, IL12B, CTR9, SKIC8, CTNNBIP1, IL4, FSTL3, IFNG, GPR137B, TNFSF11, CSF3, PRKCA, POU4F2, TMEM178A, THPO, IL23A, MEIS1, PITHD1, HAX1, ZFP36, RCOR1, LEO1,
MED1, TNFRSF11A, HCLS1, TESC, LTF, GPR55, TRAF6, ADIPOQ, LDB1, MEIS2, RAB7B, EIF6, CCL3, OCSTAMP, HMGB2, CIB1, TFE3, ETS1, IL34, MTURN, MTOR, CDC73, ANKRD54, KDM1A, PF4,
NOTCH2, INHBA, CSF1, FADD, MYC, HOXB8, CD4, HSPA9, EEIG1, QKI, HOXA7, ISG15, STAT3, TCTA, ABCB10, DCSTAMP, UBASH3B, PRXL2A, GLUL, TGFB1, SCIN, CEBPB, FBXW7, GATA1, P4HTM,
APCS, IL17A, DLK1, PTK2B, RIPK1, CNOT4, STAT5B, RHEX, STAT5A, ACVR1B, LEF1, GPR137, NCKAP1L, STAC2, LRRC17, PAF1, POU4F1, MYB, TAL1

GO term: regulation of myeloid cell differentiation
Any process that modulates the frequency, rate or extent of myeloid cell differentiation.
Identifier: GO:0045637
Parent terms: is a regulation of hemopoiesis
Regulates: regulates myeloid cell differentiation
Child terms with annotated genes: regulation of myeloid leukocyte differentiation (51); negative regulation of myeloid cell differentiation (34); positive regulation of myeloid cell differentiation (52); regulation of erythrocyte differentiation (21); regulation of megakaryocyte differentiation (16)
